Organism: Homo sapiens
Source: Harmonizome dataset Klijn et al., Nat. Biotechnol., 2015 Cell Line Gene Mutation Profiles
Set type: cell line
Association: gene-cell line associations by mutation of gene in cell line
Measurement: single nucleotide polymorphism by microarray

Genes (309):
POLR1A, KIF18B, LTA4H, SVIL, ANO8, WSCD1, RUBCN, TICAM1, GIGYF2, ZC3H18, PPP1R37, BAGE3, MRPL22, FAT1, HERC1, PLOD2, TADA2A, SLC34A3, ABR, MXRA7, ITGA2B, STAG2, RIN1, SNX22, SEC31B,
WDR54, SHB, REXO1, GPLD1, FOXRED2, COL4A2, SPIDR, POLR2D, ZBTB44, NOA1, INF2, PRRC2B, UTRN, PRR12, DPYSL2, BAGE2, VIL1, ARPC4, CAVIN2, WDR7, NRG3, SYNM, RNF213, CGN, AARS2,
MYLK, CFTR, STAG1, PKIA, VWA8, ALG13, PES1, STYXL1, CTPS2, SNAPC2, CDK5RAP2, SLC25A45, NUAK1, FIBP, INTS9, HECTD1, COL5A3, MCOLN3, IGFN1, CNBD2, SC5D, FBXO27, GOLIM4, ZFPM1, DYM,
TACC2, CEP250, SLC35F5, HSPG2, NDOR1, PDZD7, TRAPPC12, USP5, DCTN1, TXNRD2, DGCR6, NDRG2, NCAM2, USP46, KSR2, NR4A1, ODAD4, TUFT1, KRT20, TGFBR2, CDH6, COPS2, ZBED4, N4BP2, MAN2A1,
WDTC1, PER1, STIL, MRC2, TENT5B, FOXJ1, PRKAR1B, ZSWIM1, C11orf96, IBA57, CACNA1H, BCL2L1, SLC5A3, CELSR3, SERPINH1, HGSNAT, MIPEP, FAM193B, KCNAB2, SNX1, PRODH2, DNAAF4, AHDC1, ZNF641, PRKACB,
FAM171B, ATP9B, DELE1, IER5, TMCC1, SBF2, AP2A2, AKAP1, SLC2A11, RNPEPL1, C2orf69, TBL1XR1, TNK2, FMNL2, ZFP62, SLC3A2, ZNF445, C1orf105, RAD51AP1, TM9SF3, EIF4EBP1, ZNF282, PODXL, EMC7, DDX39B,
CYFIP1, ZNF77, PLEKHM1, ARPC4-TTLL3, SHOC2, ARHGEF16, NEURL4, INAVA, IDUA, MTSS2, TXNDC5, ZNF628, LATS2, PTPN18, THOC5, PCDH10, SCAF1, OTUD1, MMP17, BAZ2B, ATR, VARS1, ETV2, TAOK2, COL12A1,
HDAC4, LMAN2, CDH24, ANGPTL6, GTF3C2, PADI2, FBXO34, PCLO, RDH14, ARVCF, TMEM250, CDC73, STOX2, INTU, MUC16, GNA12, PHF20L1, SPTBN2, PLEC, ATP11A, TLX3, TCFL5, ZNF460, IQGAP3, POLQ,
PRR19, SACS, E2F2, NFKBIZ, STYK1, SEPTIN10, PPT1, MTCL1, MYO1A, FARP1, URB1, TRIP10, ABCG2, INHBE, PAQR4, SOS1, C2orf42, TRIP11, PLXNA4, TOE1, URB2, RNF114, KIRREL1, TRIM58, DLG1,
RRP1, ALS2, NPHP3, NSUN6, KIF13B, LYST, TSPAN12, HERC2, KMT2D, FOXK2, PCMTD1, BRCA1, KRI1, PRELID3A, MTNAP1, HSD17B4, PRC1, EXT1, FBXO10, SLC4A11, DSCR4, ARHGEF10, HNRNPA3, THAP4, CHD1,
TBC1D8, RUNX1, TSPAN15, ORAI2, ACIN1, TTYH3, TSPYL2, CNNM3, SYT8, CASP8, CCDC50, AFTPH, SUPT16H, GRB7, CAMSAP2, LARP1, GAS2L1, ASPM, RGP1, AHNAK, ZNF214, BACE1, HNRNPF, LTBP1, PARP10,
PLXND1, RPS6KA1, SYVN1, PRKD3, DDX50, CEP192, PDE7B, VIPR1, BAIAP3, RCC1L, RAB11FIP5, KAT2B, ADARB2, CDKN2A, BOP1, NUDT19, PLSCR1, ABCC10, DDX43, MSANTD3, TP53, ANGEL1, DHX34, NEFH, ELMO3,
MGAT5, TMBIM4, ETFA, TRIP4, TBX2, STK11, SON, ZC3H4, FBXO41

Gene set: PLC/PRF/5
Human malignant liver hepatoma cell line; established from a 24-years-old human male. The line was originally contaminated with mycoplasma, and was cured by treatment with BM-cycline. The cells secrete HBsAg. (BRENDA Tissue and Enzyme Source Ontology, BTO_0003492)
